Organism: Homo sapiens
Source: ChEA3 tissue library, hematopoietic
Content: genes co-expressed with the factor in samples of this tissue

Co-expressed genes (300):
RP11-466G12.2, UHRF2P1, AC083822.2, USP32P2, ARSLP1, CNOT7, RPS29P22, ZNF449, NAA25, PABPC3, RP11-318G8.2, MR1, TACC2, IGBP1P3, SLC29A4, ZNF382, CNIH4, MOGAT3, LASP1NB, CA5A, SSTR2, HMGN1P26, CHST6, RIMS2, RPL5P5,
TCF23, CFAP251, CFAP221, GJC1, SAMD5, DRAXIN, MIR9-1HG, SHISA9, C4orf36, AKAP9, IYD, LHFPL5, TSLIG3C, MOBP, DISP2, ADH6, WTIP, DENND2A, HMGB1P39, ZBTB8B, FBXO27, P2RX5-TAX1BP3, PDE4C, ARHGEF4, TSPAN10,
CYP17A1, ZNF556, SLC28A2, CHST5, DACT3, PGBD4, CNKSR3, ZNF774, RP11-588L15.1, KCNJ5, SLC24A2, ANKS4B, GGT6, GSDMB, ZNF793, ADAM29, C6orf132, PCDHB1, BMPR1A, HAMP, EPGN, MRPS17P1, PLA2G4C, ODF2L, SLC1A6,
CTRC, EYS, RNF222, PRKY, PLPP2, SCRG1, KCNE4, SH2D3A, TMEM130, TFAP4, RP11-397J20.1, KCTD19, C5AR2, PCDHA10, INTU, MARVELD3, SLC35E3, NPFFR1, PTGR2, CTD-2206N4.4, GHR, SCN3B, SLC25A16, RP11-382D8.5, ZFP42,
RP11-15G8.1, RP11-307A17.2, TLCD2, AC073065.3, ADGRG2, MYO15A, KSR2, YWHAQP5, LRMDA, TBC1D8B, CACNA1A, ZNF713, XKR4, SLC7A14, SLC47A1, ADAMTS4, CDKL5, PTPN3, CLCN2, TRIM73, SYNPO2L, GTF2IRD2, RP11-386M24.1, HERC2P8, PGBD3,
HERC2P5, CFAP54, FITM2, CA6, MAS1, VSTM4, USP6NL, GATD1, ZNF527, ITIH5, RP11-44F14.1, CLN5, MRPL52, HELB, PRELP, PTGIR, LGI1, RFTN2, RP11-480I12.9, USHBP1, CFAP74, OLA1P3, GREB1, COLEC12, RP11-286N22.8,
GPR157, LRRC57, PRKN, SLC25A42, ABCC9, MYH7B, LRRC74B, ZNF554, AC010886.2, DNAL1, RP13-130D24.1, TSLIG3B, APBA3, TMEM68, HAP1, FARP1, TERB1, RBM22P2, RP11-665E10.1, CCR4, RERG, MIPOL1, DNAH7, CTC-543D15.1, ANKRD36,
TNFRSF9, NOTCH4, DENND2C, PXYLP1, ZNF969P, CA14, AC074367.1, AC005086.3, RP11-58E21.1, BCAS4, PIGR, SLC1A2, TRIM72, AGXT, CCDC40, USP8, ONECUT3, ARHGDIG, SIM2, GALR1, SPIRE2, ASB18, OPA3, FER1L4, CATIP,
RPGRIP1, NMNAT1, PCNX4, AC108059.2, REXO1L1P, RBFOX3, ZNF148, SPRED3, TMEM182, RPLP0P2, GPLD1, TIPE3, CYP2B7P, TTC16, SVOP, ACTR3C, DOCK8-AS1, FBXO48, RILPL1, PAK3, ZC3H11D, RP11-111M22.2, AC016712.1, FAM221A, ZNF716,
MPV17L, ARPIN, NOS1, FFAR4, CATSPER2, GLB1L3, CCDC24, C3orf70, OTUD7B, CYP4F8, COA1, C2orf92, PPP5D1P, TIGD1, MDS2, CCDC27, SULT1B1, TYRO3, FAM25A, MGAT4C, ADGRF1, PLXNA3, CACNA1F, CFAP65, KIR3DX1,
OTUD6A, GALNT16, MAGEA10, SLC4A8, ABCB5, MAPK13, KCNJ6, FUT2, OR13I1P, FLJ42102, NEK5, FLT3LG, SLC51A, FAM9B, CTD-2521M24.4, ESYT3, MTUS2, KRT15, SPATA6L, PROSER3, ZNF483, MAGI2, SYT5, POLR3E, KLB,
ZNF674, ALDH1L1, DAPK2, RP11-133L14.2, ZBTB8A, STRA6, PLXDC1, ETFBKMT, CFAP20DC, CYP3A5, DDX25, RP11-568K15.1, FBXW10, CATSPERG, SAG, SCIN, TRPV3, EMP2, HES2, CHRNB4, TMC7, KCNJ14, RP1-296G17.3, ZIM3, SLC60A2

Transcription factor: ZNF587 (zinc finger protein 587)
